Integrin cell surface interactions
Rattus norvegicus, Reactome, Enrichment Map gene sets

Identifier: 10184339
Note: members projected from human orthologs

Genes (56):
Bsg, Cd44, Cd47, Cdh1, Col13a1, Col16a1, Col18a1, Col4a1, Col4a2, Col4a3, Col4a4, Comp, F11r, Fbn1, Fga, Fgb, Fgg, Fn1, Ibsp, Icam1, Icam2, Icam4, Icam5, Itga1, Itga10,
Itga11, Itga2, Itga2b, Itga3, Itga4, Itga5, Itga6, Itga8, Itga9, Itgad, Itgae, Itgal, Itgav, Itgax, Itgb1, Itgb2, Itgb3, Itgb5, Itgb6, Itgb7, Itgb8, Jam2, Jam3, Lum, Madcam1,
Pecam1, Spp1, Thbs1, Tnc, Vcam1, Vtn
